# pyridoxal 5'-phosphate salvage (GO:0009443)

Organism: Homo sapiens
Source: miEAA, GO Annotations indirect mature

microRNAs (45):
- hsa-miR-3202
- hsa-miR-24-3p
- hsa-miR-1252-5p
- hsa-miR-3190-3p
- hsa-miR-214-3p
- hsa-miR-548s
- hsa-miR-744-5p
- hsa-miR-484
- hsa-miR-4768-3p
- hsa-miR-4435
- hsa-miR-3926
- hsa-miR-4453
- hsa-miR-34c-5p
- hsa-miR-761
- hsa-miR-769-5p
- hsa-miR-4467
- hsa-miR-4538
- hsa-miR-4701-5p
- hsa-miR-3614-5p
- hsa-miR-193b-3p
- hsa-miR-6868-5p
- hsa-miR-92a-3p
- hsa-miR-4786-5p
- hsa-miR-651-3p
- hsa-miR-3672
- hsa-miR-760
- hsa-miR-6864-3p
- hsa-miR-3187-3p
- hsa-miR-4291
- hsa-miR-4533
- hsa-miR-4433a-3p
- hsa-miR-34a-5p
- hsa-miR-221-5p
- hsa-miR-548au-3p
- hsa-miR-16-5p
- hsa-miR-8073
- hsa-miR-449b-5p
- hsa-miR-6124
- hsa-miR-588
- hsa-miR-3619-5p
- hsa-miR-6500-3p
- hsa-miR-409-5p
- hsa-miR-4690-5p
- hsa-miR-449a
- hsa-miR-922
